Gene list: hematochezia
Species: Homo sapiens
Database: Harmonizome dataset HPO Gene-Disease Associations
Description: The passage of fresh (red) blood per anus, usually in or with stools. Most rectal bleeding comes from the colon, rectum, or anus. (Human Phenotype Ontology, HP_0002573)
Link: http://compbio.charite.de/hpoweb/showterm?id=HP:0002573
Set type: phenotype
Association: gene-phenotype associations by mapping disease genes to disease phenotypes
Measurement: association by data aggregation

Genes (8):
- ADAM17 (ADAM metallopeptidase domain 17)
- PTEN (phosphatase and tensin homolog)
- IL10RA (interleukin 10 receptor subunit alpha)
- ENG (endoglin)
- BMPR1A (bone morphogenetic protein receptor type 1A)
- HPS1 (HPS1 biogenesis of lysosomal organelles complex 3 subunit 1)
- SMAD4 (SMAD family member 4)
- ACVRL1 (activin A receptor like type 1)
